microRNA set: negative regulation of cyclin-dependent protein serine/threonine kinase activity
Species: Homo sapiens
Database: miEAA, miRPathDB GO Biological process mature

microRNAs (21):
- hsa-miR-101-3p
- hsa-miR-125b-5p
- hsa-miR-138-5p
- hsa-miR-144-3p
- hsa-miR-148a-3p
- hsa-miR-152-3p
- hsa-miR-153-3p
- hsa-miR-155-5p
- hsa-miR-181a-5p
- hsa-miR-181b-5p
- hsa-miR-22-3p
- hsa-miR-221-3p
- hsa-miR-222-3p
- hsa-miR-223-3p
- hsa-miR-29b-3p
- hsa-miR-3616-3p
- hsa-miR-3659
- hsa-miR-548ac
- hsa-miR-548m
- hsa-miR-582-5p
- hsa-miR-877-5p
